Organism: Homo sapiens
Source: miEAA, NPInter precursor

microRNAs (2):
- hsa-mir-32
- hsa-mir-6807

microRNA set: AC006547.13
